# cytoplasmic side of membrane (GO:0098562)

Organism: Homo sapiens
Source: miEAA, GO Annotations indirect mature

microRNAs (75):
hsa-miR-6780b-5p, hsa-miR-181b-5p, hsa-miR-15b-5p, hsa-miR-513a-3p, hsa-miR-548a-3p, hsa-miR-374a-5p, hsa-miR-4271, hsa-miR-151b, hsa-miR-4784, hsa-miR-375-3p, hsa-miR-3672, hsa-miR-5681a, hsa-miR-3925-5p, hsa-miR-6077, hsa-miR-424-5p, hsa-miR-3125, hsa-miR-363-3p, hsa-miR-4282, hsa-miR-3150b-3p, hsa-miR-374b-5p, hsa-miR-548f-3p, hsa-miR-548ar-3p, hsa-miR-6864-3p, hsa-miR-548az-3p, hsa-miR-541-5p,
hsa-miR-889-3p, hsa-miR-6830-5p, hsa-miR-32-5p, hsa-miR-16-5p, hsa-miR-561-5p, hsa-miR-6859-5p, hsa-miR-410-3p, hsa-miR-4496, hsa-miR-4261, hsa-miR-6838-5p, hsa-miR-6783-5p, hsa-miR-92b-3p, hsa-miR-548c-3p, hsa-miR-873-3p, hsa-miR-181a-5p, hsa-miR-1250-3p, hsa-miR-5692b, hsa-miR-4725-3p, hsa-miR-451b, hsa-miR-548e-3p, hsa-miR-505-5p, hsa-miR-33a-3p, hsa-miR-181c-5p, hsa-miR-181d-5p, hsa-miR-4262,
hsa-miR-320a-3p, hsa-miR-433-3p, hsa-miR-137-3p, hsa-miR-367-3p, hsa-miR-497-5p, hsa-miR-15a-5p, hsa-miR-92a-3p, hsa-miR-195-5p, hsa-miR-1277-5p, hsa-miR-615-3p, hsa-miR-218-5p, hsa-miR-25-3p, hsa-miR-5582-3p, hsa-miR-151a-5p, hsa-miR-3916, hsa-miR-513c-3p, hsa-miR-5011-5p, hsa-miR-106a-3p, hsa-miR-5692c, hsa-miR-369-3p, hsa-miR-3606-3p, hsa-miR-577, hsa-miR-6835-3p, hsa-miR-103a-3p, hsa-miR-543
